GO term: nuclear outer membrane
Species: Mus musculus
Database: Gene Ontology annotations
Description: The outer, i.e. cytoplasm-facing, lipid bilayer of the nuclear envelope; continuous with the endoplasmic reticulum of the cell and sometimes studded with ribosomes.
Identifier: GO:0005640
Synonyms: nucleus outer envelope; perinuclear membrane
Parent terms: is a nuclear membrane; is a organelle outer membrane; part of nuclear outer membrane-endoplasmic reticulum membrane network
Aspect: cellular component
Evidence codes: EXP inferred from experiment; IBA biological aspect of ancestor; IDA direct assay; IEA electronic annotation; ISO sequence orthology; ISS sequence or structural similarity

Genes annotated directly (15):
- Bok (BCL2-related ovarian killer): located in, EXP PMID:23429263; IEA
- Clmn (calmin): is active in, IBA
- Emd (emerin): located in, IEA; ISO
- Ghrhr (growth hormone releasing hormone receptor): located in, IEA; ISO
- Itprip (inositol 1,4,5-triphosphate receptor interacting protein): located in, IDA PMID:31142202; IEA
- Kash5 (KASH domain containing 5): is active in, IBA | located in, IDA (part of spermatocyte) PMID:24062341; EXP PMID:26842404; IEA
- Nucb2 (nucleobindin 2): located in, IDA PMID:10915798
- Psen1 (presenilin 1): located in, ISO; IEA
- Ptgs2 (prostaglandin-endoperoxide synthase 2): located in, IDA PMID:9545330; IEA; ISO
- Retsat (retinol saturase (all trans retinol 13,14 reductase)): located in, IDA PMID:15358783
- Slc22a3 (solute carrier family 22 (organic cation transporter), member 3): located in, ISS; IEA
- Syne3 (spectrin repeat containing, nuclear envelope family member 3): is active in, IBA | located in, IDA PMID:18396275; IEA
- Syne4 (spectrin repeat containing, nuclear envelope family member 4): is active in, IBA | located in, IDA PMID:19164528; IEA
- Tmem109 (transmembrane protein 109): located in, ISS; IEA
- Tmem53 (transmembrane protein 53): located in, EXP PMID:12958361; IDA PMID:20091084; IEA; ISO

Genes annotated directly: located in, ISS; IEA; ISO (4):
Cptp Ltc4s Nutf2 Sigmar1

Genes annotated directly: located in, ISO (11):
Dhcr7, Eno1, Itpr3, Smpd4, Snca, Ugt2b1, Ugt2b35, Ugt2b36, Ugt2b37, Ugt2b38, Ugt2b5

Genes annotated directly: located in, IEA (5):
- Dmpk (dystrophia myotonica-protein kinase)
- Lrpprc (leucine-rich PPR-motif containing)
- Nav3 (neuron navigator 3)
- Syne1 (spectrin repeat containing, nuclear envelope 1)
- Syne2 (spectrin repeat containing, nuclear envelope 2)
